# Golgi to secretory granule transport (GO:0055107)

Organism: Homo sapiens
Source: miEAA, GO Annotations indirect mature

microRNAs (83):
- hsa-miR-6798-5p
- hsa-miR-2278
- hsa-miR-6127
- hsa-miR-6779-5p
- hsa-miR-3689b-3p
- hsa-miR-4483
- hsa-miR-7106-5p
- hsa-miR-4260
- hsa-miR-7113-5p
- hsa-miR-3689c
- hsa-miR-654-5p
- hsa-miR-4441
- hsa-miR-6508-3p
- hsa-miR-6878-5p
- hsa-miR-877-5p
- hsa-miR-4716-3p
- hsa-miR-4728-5p
- hsa-miR-2861
- hsa-miR-6780a-5p
- hsa-miR-1295b-5p
- hsa-miR-4746-3p
- hsa-miR-6130
- hsa-miR-5586-5p
- hsa-miR-2467-3p
- hsa-miR-7847-3p
- hsa-miR-6786-5p
- hsa-miR-541-3p
- hsa-miR-3192-5p
- hsa-miR-363-5p
- hsa-miR-6880-5p
- hsa-miR-6883-5p
- hsa-miR-4734
- hsa-miR-6766-5p
- hsa-miR-423-5p
- hsa-miR-3678-3p
- hsa-miR-6845-5p
- hsa-miR-6129
- hsa-miR-6837-5p
- hsa-miR-6776-5p
- hsa-miR-8085
- hsa-miR-3613-3p
- hsa-miR-3196
- hsa-miR-4726-5p
- hsa-miR-6816-5p
- hsa-miR-3180-3p
- hsa-miR-1293
- hsa-miR-6760-5p
- hsa-miR-4519
- hsa-miR-1273h-5p
- hsa-miR-1227-5p
- hsa-miR-6742-3p
- hsa-miR-3689a-3p
- hsa-miR-6894-5p
- hsa-miR-661
- hsa-miR-5693
- hsa-miR-149-3p
- hsa-miR-7154-3p
- hsa-miR-649
- hsa-miR-6762-5p
- hsa-miR-30b-3p
- hsa-miR-6133
- hsa-miR-128-2-5p
- hsa-miR-6756-5p
- hsa-miR-766-5p
- hsa-miR-4668-5p
- hsa-miR-128-1-5p
- hsa-miR-4779
- hsa-miR-6754-5p
- hsa-miR-6794-5p
- hsa-miR-6785-5p
- hsa-miR-4640-5p
- hsa-miR-3180
- hsa-miR-1249-5p
- hsa-miR-6797-5p
- hsa-miR-4270
- hsa-miR-6731-5p
- hsa-miR-4510
- hsa-miR-765
- hsa-miR-3184-5p
- hsa-miR-3158-5p
- hsa-miR-6799-5p
- hsa-miR-4685-5p
- hsa-miR-6745
